TNFA messenger RNA (TNF mRNA)
Therapeutic Target Database, discontinued target

Gene: TNF
Synonyms: Tumour necrosis factor alpha (mRNA); Tumour necrosis factor (mRNA); Tumor necrosis factor ligand superfamily member 2 (mRNA); Tumor necrosis factor (mRNA); TNFalpha (mRNA); TNFSF2 (mRNA); TNFA (mRNA); TNF-alpha (mRNA); TNF-a (mRNA); TNF alpha (mRNA); Cachectin (mRNA)
Class: mRNA target
Function: It is mainly secreted by macrophages and can induce cell death of certain tumor cell lines. It is potent pyrogen causing fever by direct action or by stimulation of interleukin-1 secretion and is implicated in the induction of cachexia, Under certain conditions it can stimulate cell proliferation and induce cell differentiation. Impairs regulatory T-cells (Treg) function in individuals with rheumatoid arthritis via FOXP3 dephosphorylation. Upregulates the expression of protein phosphatase 1 (PP1), which dephosphorylates the key 'Ser-418' residue of FOXP3, thereby inactivating FOXP3 and rendering Treg cells functionally defective. Key mediator of cell death in the anticancer action of BCG-stimulated neutrophils in combination with DIABLO/SMAC mimetic in the RT4v6 bladder cancer cell line. Induces insulin resistance in adipocytes via inhibition of insulin-induced IRS1 tyrosine phosphorylation and insulin-induced glucose uptake. Induces GKAP42 protein degradation in adipocytes which is partially responsible for TNF-induced insulin resistance. Cytokine that binds to TNFRSF1A/TNFR1 and TNFRSF1B/TNFBR.

Drugs by highest clinical status
Discontinued in Phase 2: ISIS 104838
Terminated: PNU-282987
